Organism: Mus musculus
Source: Enrichr library Allen Brain Atlas
Set type: genes expressed above or below the brain average in a brain structure
Resource: http://www.brain-map.org/

Up-regulated or higher (301):
Aadac Abcc6 Abcg2 Acy1 Adamts18 Adcy4 Adcy5 Adora2a Ahsg Apol6 Arg2 Arhgap10 Arl13b Arl6 B3gnt2 Bcl11b Bcr Bik Btg3 C10ORF10 C12ORF50 C1qtnf7 C6ORF165 C6ORF211 Ca11
Cacna1h Cacna2d3 Calr3 Cav1 Cbr3 Ccdc146 Ccm2 Ccnb1 Ccrl2 Cd3d Cd96 Cdc42ep3 Cdc42ep5 Cdhr1 Cdhr3 Cdk19 Cebpe Chad Chmp1b Chn2 Chrm4 Clip4 Cnga1 Cnot6l Col5a2
Cox15 Crabp2 Crisp2 Cryba1 Crybg3 Cyp26a1 CYP3A7 Dcbld1 Ddx5 Degs2 Derl3 Dgkb Dhx40 Dlx6 Dmbt1 Dmrt1 Dmrtb1 Dnmbp Dpp4 Dppa4 Drd1 Drd2 Drd3 E2f2 Ears2
Ebf4 Efhc1 Efhc2 Erlin1 F2 Fasl Fastkd5 Fbxo48 Fbxo8 Filip1 Flrt3 Foxl1 Fxyd4 Gadd45b Garin1b Gcnt3 Gnal Gnb5 Gng7 Gnrh1 Gpr149 Gpr6 Gpr65 Gpr83 Gpr88
Gprin3 Grap2 Gsg1l Gtf2h1 Guca1a Gucy1a1 Hand1 Haus4 Hfm1 Hhipl1 Hscb Hsd3b1 Hsd3b7 Htr1b Htr2a Htr5a Il17b Il2rg Il5ra Inf2 Irak3 Isl1 Itga5 Itga9 Itgav
Itgb8 Ivns1abp Kazn Kcna5 Kcnip2 Kcnj2 Kcnk2 Kif18a Klhl10 Kprp Krt14 Krt15 Kti12 Lenep Lhx6 Lingo3 Lipi Lipt1 Llph Lrrc63 Lrrk2 Lypd4 Mageb16 Mchr1 Mcm4
Mep1a MGC50722 Mn1 Mst1r Myo1b Nab1 Nab2 Nanos1 Nanp Nlrp9b Npffr2 Nphp1 Nr0b1 Nr2c2ap Nrp2 Nts Nup43 Nup93 Nupr1 Osbpl8 Otof Otud6a Pacrgl Padi4 Pard3
Pbld1 Pcdha6 Pcdhb12 Pcdhga7 PCDHGB3 Pde10a Pde4b Pde6a Pde7b Pde8b Pdyn Pebp4 Peli1 Penk Per2 Pgm3 Pik3c2b Pitpnm2 Plac1 Plekha5 Pold1 Pou2af1 Pou3f4 Ppp1r2 Ppp1r7
Ppp2r2a Prr15l Prss46 Psapl1 Pttg1ip Pwp1 Rarb Rasd2 Rasgrp2 Rem2 Rgs20 Rgs9 Ric8b Riok1 Rnasel Rnpepl1 Robo1 Rps6ka5 Rrad Rragd Rtl3 Rubcnl Rwdd2b Rxrg Ryr1
Sass6 Scara5 Scgb3a2 Sele Sell Sema5b Serpina9 Sertad4 Sh2d5 Sh3rf2 Shq1 Slc17a2 Slc1a7 Slc22a1 SLC22A24 Slc22a3 Slc25a24 Slc25a32 Slc26a5 Slc43a1 Slc4a11 Slc5a11 Slpi Smg5 Smtn
Smurf2 Smyd1 Smyd3 Snip1 Sntg2 Snx25 Spata13 Spats1 Speg Spry2 Stil Strn Sytl5 Tac1 Tacr1 Tbc1d16 Tbc1d30 Tbc1d8 Tbx2 Tcf15 Tcf21 Tesc Tiam1 Tmem120b Tmem125
Tmem213 Tmem88 Tmtc1 Tmtc2 Tomm70a Trerf1 Trps1 Uhrf1 Upb1 Usp28 Ust Utrn Vav1 Vil1 Vrk2 Vwa5a Wdpcp Wfs1 Wnk4 Wnt2 Ybx1 Zbed3 Zbtb8os Zfp516 Zscan12
Zswim6

Down-regulated or lower (300):
Grp, Aatk, Abca2, Abhd8, Acad9, Acss2, Adamts2, Adamtsl2, Adipor2, Adprh, Agpat4, Aifm3, Aktip, Aldh7a1, Aldob, Aldoc, Alg2, Ankrd13d, Ankrd24, Ankrd55, Anln, Ano10, Apaf1, Apba1, Astn2,
Ate1, Atg4b, Atp13a2, Atp6v1g2, Atp8a2, Bach1, Bcap31, Bcat1, Bend6, C16ORF58, C17ORF62, C2ORF72, C5ORF51, Cacna1g, Cadm3, Calb2, Capns1, Caskin1, Cast, Catsper2, Cbln1, Cct8, Cd81, Cd82, Cd83,
Cd93, Cdh22, Cib2, Clasp1, Clcn6, Clk1, Clk3, Cnn3, Cnnm2, Col15a1, Cr1l, Crkl, Crls1, Csf1, Ctbp1, Ctif, Ctps1, CTSV, Daam2, Ddx3x, Ddx55, Des, Dgkq, Dip2a, Dmac2l,
Dnajc6, Dock9, Dstn, Dtx1, Edil3, Eef2, Efna5, Ehmt2, Eif3f, Elovl6, Emb, Eml2, Enpp2, Ephb3, Fam149a, Fam234a, Fasn, Fgf13, Fgfr2, Fgfr3, Fggy, Flnb, Flot2, Flt3, Fnbp1,
Foxj1, Frmd4a, Fxyd7, G6pc3, Gga3, Glb1, Glb1l3, Gnas, Gria4, Grid2ip, Grik1, Gtpbp8, Hdac7, Hes3, Hjurp, Hk1, Hsp90b1, Hspd1, Htra2, Ifi35, Ift81, Igfbp5, Il10ra, Insig1, Iqcj,
Iqgap1, Iqsec1, Itpk1, Itsn1, Jam3, Kansl3, Kcna2, Kcnc2, Kctd3, KIAA0930, Kif5a, Kif5b, Klhdc10, Klhdc2, Kndc1, L1cam, Lamp1, Lamtor2, Lgmn, Lig3, Limk1, Lmo4, Lsamp, Ltn1, Ly6e,
Maea, Map4k2, Marchf8, Mast1, Mastl, Mid1, Mmaa, Mrpl22, Mta3, Mtrr, Mtss2, Nap1l3, Nap1l4, Nars1, Nckipsd, Ncoa7, Ndufs8, Nme2, Nol10, Npas1, Npdc1, Nprl3, Nrip2, Nrsn1, Oat,
Odf2, Optn, Otx2, Paqr8, Pcdhgc4, Pdcd6ip, Pdgfra, Pex5l, Pgap4, Pgm2l1, Phgdh, Pla2g7, Plcb4, Plcl1, Plp1, Plxnb3, Pnkd, Pnoc, Podxl2, Polr2a, Polr2m, Ppard, Pparg, Ppfibp2, Prdx1,
Prep, Prkca, Prox1, Psma5, Psmb7, Psmc1, Pygb, Rab31, Rab4b, Rabac1, Rbm11, Rdx, Rere, Resp18, Ret, Rgs5, Rhoa, Rimklb, Ring1, Rit2, Rnf6, Rpl26, Rps8, Rragc, Rwdd2a,
Rxylt1, Scarb2, Scg3, Selenom, Selenop, Sema4g, Septin2, Septin7, SERPINA3, Sin3b, Sirt2, Slc1a6, Slc22a4, Slc35b1, Slc35e3, Slc35f4, Slc4a8, Slc6a9, Slc7a5, Smad7, Smyd2, Spag5, Sparcl1, Spns2, Sptlc2,
Sqle, Srp19, Stam, Stard4, Stmn2, Synj1, Taf1, TAZ, Tbkbp1, Tcea2, Me1, Tdp2, Tead1, Tfam, Thsd4, Tmem145, Tmem150c, Tmem25, Tmem59l, Tmt1a, Trim3, Trpc4ap, Tsc22d3, Tsen2, Tspan17,
Tspan6, Ttll5, Tubb2b, Tulp4, Ubfd1, Ubr4, Ugdh, Unc5b, Uqcr11, Usp54, UTP14C, Vapb, Vwa5b2, Wnt9a, Wsb1, Wscd1, Ypel4, Ywhah, Ywhaq, Zbtb4, Zfp512, Zmat2, Zmat4, ZNF398, ZNF519

Set: Olfactory tubercle, pyramidal layer
